# autosomal recessive spinocerebellar ataxia 23

Organism: Danio rerio
Source: Alliance of Genome Resources disease annotations
Evidence codes: IEA electronic annotation

An autosomal recessive cerebellar ataxia characterized by epilepsy, intellectual disability, and gait ataxia that has material basis in homozygous or compound heterozygous mutation in the TDP2 gene on chromosome 6p22.3.

Associated genes (1):
- tdp2b (tyrosyl-DNA phosphodiesterase 2b): implicated via orthology, IEA based on TDP2 (Hsa)

Identifier: DOID:0111613
Synonyms: autosomal recessive cerebellar ataxia-epilepsy-intellectual disability syndrome due to TUD deficiency; SCAR23
Parent terms: is a autosomal recessive cerebellar ataxia
